Pathway: Phenylbutazone Action Pathway
Species: Mus musculus
Database: PathWhiz, Enrichment Map gene sets
Identifier: PW000678
Note: members projected from human orthologs

Genes (28):
Akr1c18, Alox12, Alox12b, Alox15, Alox5, Alox8, Cbr1, Cyp2b10, Cyp2c65, Cyp2e1, Cyp2j6, Cyp2u1, Cyp4a32, Cyp4f15, Cyp4f17, Cyp4f18, Ephx2, Ggt1, Gpx1, Lta4h, Ltc4s, Prxl2b, Ptgds, Ptges, Ptgis,
Ptgs1, Ptgs2, Tbxas1
